# arsenite hypersensitive

Organism: Caenorhabditis elegans
Source: WormBase phenotype annotations

Animals respond to arsenite at a lower concentration or a shorter exposure compared to control animals.

Genes whose perturbation gives this phenotype (18):
- gcs-1 (Glutamate--cysteine ligase): (RNAi) WBPaper00044822; (RNAi) WBPaper00042271
- gpx-5 (Glutathione peroxidase): (RNAi) WBPaper00042271
- atg-18 (Autophagy-related protein 18): (allele) WBPaper00049659
- asna-1 (ATPase asna-1): (allele) WBPaper00029261
- sams-1 (putative S-adenosylmethionine synthase 1): (allele) WBPaper00044822; (RNAi) WBPaper00044822
- nuo-6 (NADH dehydrogenase): (allele) WBPaper00049659
- bec-1 (Beclin homolog): (allele) WBPaper00049659
- pyk-1 (Pyruvate kinase): (allele) WBPaper00049659
- aip-1 (AN1-type domain-containing protein): (RNAi) WBPaper00028487
- gst-32 (glutathione transferase): (RNAi) WBPaper00042271
- gst-44 (Glutathione S-transferase omega): (RNAi) WBPaper00042271
- mdt-15 (Mediator of RNA polymerase II transcription subunit 15): (allele) WBPaper00044077
- T19E7.24 (ncRNA): (allele) WBPaper00049659
- isp-1 (Cytochrome b-c1 complex subunit Rieske, mitochondrial): (allele) WBPaper00049659
- ldh-1 (L-lactate dehydrogenase): (allele) WBPaper00049659
- nhr-49 (NR LBD domain-containing protein;Nuclear hormone receptor family member nhr-49): (allele) WBPaper00044077
- mrp-1 (ABC-type glutathione-S-conjugate transporter): (allele) WBPaper00002619
- mev-1 (Succinate dehydrogenase cytochrome b560 subunit, mitochondrial): (allele) WBPaper00049659

Identifier: WBPhenotype:0002218
Parent terms: is a chemical hypersensitive
